regulation of glycolytic process
Dictyostelium discoideum, Gene Ontology annotations

Any process that modulates the frequency, rate or extent of glycolysis.

Identifier: GO:0006110
Synonyms: regulation of glycolysis involved in cellular glucose homeostasis
Parent terms: is a regulation of purine nucleotide catabolic process; is a regulation of generation of precursor metabolites and energy; is a regulation of carbohydrate catabolic process; is a regulation of ATP metabolic process
Regulates: regulates glycolytic process
Aspect: biological process
Evidence codes: IBA biological aspect of ancestor

Genes annotated directly (1):
- prkag (AMP-activated protein kinase gamma subunit): involved in, IBA
